MP_DECREASED_URINE_PROTEIN_LEVEL
Mus musculus, MSigDB 2026.2.Mm, Mammalian Phenotype Ontology

less than the normal amount of proteins in the urine

Exact source: MP:0002963

Members (12):
- Ar (androgen receptor)
- Bloc1s5 (biogenesis of lysosomal organelles complex-1, subunit 5, muted)
- C3 (complement component 3)
- Hps4 (HPS4, biogenesis of lysosomal organelles complex 3 subunit 2)
- Hsd17b11 (hydroxysteroid (17-beta) dehydrogenase 11)
- Kctd1 (potassium channel tetramerisation domain containing 1)
- Lepr (leptin receptor)
- Prkaca (protein kinase, cAMP dependent, catalytic, alpha)
- Scube3 (signal peptide, CUB domain, EGF-like 3)
- Stat3 (signal transducer and activator of transcription 3)
- Stat5b (signal transducer and activator of transcription 5B)
- Umod (uromodulin)
